Cell type: Smooth muscle cell, Skin
Species: Mus musculus
Database: CellMarker 2.0
Cell Ontology: CL:0000192
Papers: The serine proteases dipeptidyl-peptidase 4 and urokinase are key molecules in human and mouse scar formation. Nature communications 2021 (PMID 34716325)
Tissue: Skin
Condition: normal

Marker genes (1):
- Acta2 (actin alpha 2, smooth muscle, aorta): experiment (PMID 34716325)
